Organism: Escherichia coli K-12
Source: Gene Ontology annotations
Aspect: molecular function
Evidence codes: IEA electronic annotation

Genes annotated directly (2):
- garK: enables, IEA
- glxK: enables, IEA

GO term: glycerate kinase activity
Catalysis of the reaction: D-glycerate + ATP = 3-phospho-D-glycerate + ADP + 2 H+.
Identifier: GO:0008887
Parent terms: is a kinase activity; is a phosphotransferase activity, alcohol group as acceptor
